Organism: Homo sapiens
Source: Human Phenotype Ontology gene annotations

Genes with this phenotype in their diseases (40):
- CBS (cystathionine beta-synthase): Homocystinuria due to cystathionine beta-synthase deficiency (ORPHA:394, occasional)
- USP7 (ubiquitin specific peptidase 7): Hao-Fountain syndrome due to 16p13.2 microdeletion (ORPHA:500055, occasional)
- ASH1L (ASH1 like histone lysine methyltransferase): intellectual developmental disorder, autosomal dominant 52 (OMIM:617796, 1/1)
- DMPK (DM1 protein kinase): myotonic dystrophy type 1 (OMIM:160900)
- NDN (necdin, MAGE family member): Prader-Willi syndrome due to paternal deletion of 15q11q13 type 2 (ORPHA:177904, frequent); Prader-Willi syndrome due to paternal deletion of 15q11q13 type 1 (ORPHA:177901, frequent)
- TIAM1 (TIAM Rac1 associated GEF 1): neurodevelopmental disorder with language delay and seizures (OMIM:619908, 1/4)
- GABRA1 (gamma-aminobutyric acid type A receptor subunit alpha1): Dravet syndrome (ORPHA:33069, frequent)
- MAGEL2 (MAGE family member L2): Prader-Willi syndrome due to paternal deletion of 15q11q13 type 2 (ORPHA:177904, frequent); Prader-Willi syndrome due to paternal deletion of 15q11q13 type 1 (ORPHA:177901, frequent)
- FGF13 (fibroblast growth factor 13): Genetic epilepsy with febrile seizure plus (ORPHA:36387, very rare)
- SCN2A (sodium voltage-gated channel alpha subunit 2): Dravet syndrome (ORPHA:33069, frequent); Genetic epilepsy with febrile seizure plus (ORPHA:36387, very rare)
- SNRPN (small nuclear ribonucleoprotein polypeptide N): Prader-Willi syndrome due to paternal deletion of 15q11q13 type 2 (ORPHA:177904, frequent); Prader-Willi syndrome due to paternal deletion of 15q11q13 type 1 (ORPHA:177901, frequent)
- YWHAG (tyrosine 3-monooxygenase/tryptophan 5-monooxygenase activation protein gamma): developmental and epileptic encephalopathy, 56 (OMIM:617665, 1/4)
- GABRG2 (gamma-aminobutyric acid type A receptor subunit gamma2): Dravet syndrome (ORPHA:33069, frequent); Genetic epilepsy with febrile seizure plus (ORPHA:36387, very rare)
- SCN9A (sodium voltage-gated channel alpha subunit 9): Dravet syndrome (ORPHA:33069, frequent); Genetic epilepsy with febrile seizure plus (ORPHA:36387, very rare)
- PANK2 (pantothenate kinase 2): pantothenate kinase-associated neurodegeneration (OMIM:234200, 7/14)
- FMO3 (flavin containing dimethylaniline monoxygenase 3): Severe primary trimethylaminuria (ORPHA:468726, occasional)
- ADGRV1 (adhesion G protein-coupled receptor V1): Genetic epilepsy with febrile seizure plus (ORPHA:36387, very rare)
- PRRT2 (proline rich transmembrane protein 2): Genetic epilepsy with febrile seizure plus (ORPHA:36387, very rare)
- UBR5 (ubiquitin protein ligase E3 component n-recognin 5): neurodevelopmental disorder with speech delay and behavioral abnormalities (OMIM:621372, 9/9)
- SLC32A1 (solute carrier family 32 member 1): Genetic epilepsy with febrile seizure plus (ORPHA:36387, very rare)
- ELN (elastin): Williams-Beuren syndrome (OMIM:194050)
- SCN1B (sodium voltage-gated channel beta subunit 1): Dravet syndrome (ORPHA:33069, frequent); Genetic epilepsy with febrile seizure plus (ORPHA:36387, very rare)
- SCN1A (sodium voltage-gated channel alpha subunit 1): Dravet syndrome (ORPHA:33069, frequent); Genetic epilepsy with febrile seizure plus (ORPHA:36387, very rare)
- ASCC3 (activating signal cointegrator 1 complex subunit 3): intellectual developmental disorder, autosomal recessive 81 (OMIM:620700, 4/10)
- SLC1A1 (solute carrier family 1 member 1): Dicarboxylic aminoaciduria (ORPHA:2195, occasional)
- SGSM3 (small G protein signaling modulator 3): autosomal recessive intellectual developmental disorder 84 (OMIM:620401, 1/13)
- SLC45A1 (solute carrier family 45 member 1): intellectual developmental disorder with neuropsychiatric features (OMIM:617532)
- TRIO (trio Rho guanine nucleotide exchange factor): intellectual developmental disorder, autosomal dominant 63, with macrocephaly (OMIM:618825, 4/8)
- STX1B (syntaxin 1B): Genetic epilepsy with febrile seizure plus (ORPHA:36387, very rare)
- SYNGAP1 (synaptic Ras GTPase activating protein 1): SYNGAP1-related developmental and epileptic encephalopathy (ORPHA:544254, occasional)
- CPA6 (carboxypeptidase A6): Genetic epilepsy with febrile seizure plus (ORPHA:36387, very rare)
- PCDH19 (protocadherin 19): Dravet syndrome (ORPHA:33069, frequent)
- RNU5B-1 (RNA, U5B small nuclear 1): neurodevelopmental disorder with seizures and joint laxity (OMIM:621302, 1/8)
- GABRD (gamma-aminobutyric acid type A receptor subunit delta): Genetic epilepsy with febrile seizure plus (ORPHA:36387, very rare)
- GATAD2B (GATA zinc finger domain containing 2B): Severe intellectual disability-poor language-strabismus-grimacing face-long fingers syndrome (ORPHA:363686, occasional)
- OCA2 (OCA2 melanosomal transmembrane protein): Prader-Willi syndrome due to paternal deletion of 15q11q13 type 2 (ORPHA:177904, frequent); Prader-Willi syndrome due to paternal deletion of 15q11q13 type 1 (ORPHA:177901, frequent)
- HCN1 (hyperpolarization activated cyclic nucleotide gated potassium channel 1): Genetic epilepsy with febrile seizure plus (ORPHA:36387, very rare)
- FMR1 (fragile X messenger ribonucleoprotein 1): fragile X-associated tremor/ataxia syndrome (OMIM:300623)
- AMOTL1 (angiomotin like 1): craniofaciocardiohepatic syndrome (OMIM:621192, 1/1)
- MLXIPL (MLX interacting protein like): Williams-Beuren syndrome (OMIM:194050)

Genes in whose patients this phenotype was looked for and not seen (1):
- SGCE (sarcoglycan epsilon): myoclonic dystonia 11 (OMIM:159900, 0/2)

Phenotype: Obsessive-compulsive trait
The presence of one or more obsessive-compulsive personality traits. Obsessions refer to persistent intrusive thoughts, and compulsions to intrusive behaviors, which the affected person experiences as involuntary, senseless, or repugnant.
Identifier: HP:0008770
Synonyms: Obsessive-compulsive traits
Parent terms: is a Compulsive behaviors
